Organism: Mus musculus
Source: Gene Ontology annotations
Aspect: biological process
Evidence codes: ISO sequence orthology

Genes annotated directly (1):
- Muc4 (mucin 4): involved in, ISO

GO term: negative regulation of T cell mediated cytotoxicity directed against tumor cell target
Any process that stops, prevents, or reduces the frequency, rate, or extent of T cell mediated cytotoxicity directed against a tumor cell target.
Identifier: GO:0002853
Synonyms: down regulation of T cell mediated cytotoxicity directed against tumor cell target; down-regulation of T cell mediated cytotoxicity directed against tumor cell target; downregulation of T cell mediated cytotoxicity directed against tumor cell target
Parent terms: is a negative regulation of T cell mediated cytotoxicity; is a negative regulation of T cell mediated immune response to tumor cell; is a regulation of T cell mediated cytotoxicity directed against tumor cell target
Regulates: negatively regulates T cell mediated cytotoxicity directed against tumor cell target
